Relations of Homo sapiens WNK2 in MSigDB transcription factor motif sets, through Pathway Commons

WNK2 has its expression controlled by CEBPB; FOXF2; FOXN1; LEF1; MYOD1; NFIL3; REPIN1; TCF3; TFAP2A; TFAP2C.